Relations of Homo sapiens NASP in curated interaction databases, through Pathway Commons

NASP interacts with ACBD3 (BioGRID) [PMID 35831314]; ACOT7 (BioGRID) [PMID 35008187]; ACTC1 (BioGRID) [PMID 30890647]; ACTR1A (BioGRID) [PMID 35831314]; ACTR1B (BioGRID) [PMID 35831314]; AIRE (BioGRID) [PMID 20085707]; ARF6 (IntAct) [PMID 17353931]; ARHGAP24 (BioGRID) [PMID 36168627]; ARHGAP39 (BioGRID) [PMID 32203420]; ASF1A (BIND/IntAct/BioGRID) [PMID 15664198, 22407294, 24981860, 26496610, 28514442, 32296183 and 3 more]; ASF1B (IntAct/BioGRID) [PMID 24981860, 26496610, 28514442, 33961781, 35831314]; ATG7 (BioGRID) [PMID 22863883]; ATP6V1C1 (BioGRID) [PMID 22863883]; BAG1 (BioGRID) [PMID 34428256]; BAG3 (BioGRID) [PMID 23824909]; BAP1 (BioGRID) [PMID 35446349]; BCAR3 (IntAct) [PMID 17353931]; BCL6 (BioGRID) [PMID 35008187]; BIRC3 (BioGRID) [PMID 30948266]; BRD4 (BioGRID) [PMID 35987950]; CABIN1 (BioGRID) [PMID 24981860]; CAPRIN1 (BioGRID) [PMID 35831314]; CBX1 (BioGRID) [PMID 35271311]; CCNF (BioGRID) [PMID 36114006]; CDAN1 (BioGRID) [PMID 24981860].
NASP interacts with CDC42 (BioGRID) [PMID 31478661]; CDIN1 (BioGRID) [PMID 24981860]; CDK2 (BioGRID) [PMID 21319273]; CFTR (IntAct) [PMID 36012204]; CHAF1A (DIP/BioGRID) [PMID 20080577, 35831314]; CHAF1B (DIP/BioGRID) [PMID 20080577, 35831314]; CHD4 (BioGRID) [PMID 35831314]; CHEK2 (BioGRID) [PMID 35831314]; CHMP4C (BioGRID) [PMID 31586073]; CRY1 (BioGRID) [PMID 25756610]; CSTA (IntAct/BioGRID) [PMID 24981860]; CTPS2 (IntAct/BioGRID) [PMID 26496610]; CUL3 (BioGRID) [PMID 35563538]; DCTN1 (BioGRID) [PMID 35831314]; DCTN2 (BioGRID) [PMID 35831314]; DCTN4 (BioGRID) [PMID 35831314]; DCTN5 (BioGRID) [PMID 35831314]; DKC1 (BioGRID) [PMID 26344197]; DNAJC11 (BioGRID) [PMID 31536960]; DONSON (IntAct/BioGRID) [PMID 26496610]; E2F4 (BioGRID) [PMID 35253629]; EGLN3 (BioGRID) [PMID 26972000]; EMC1 (BioGRID) [PMID 27342126]; EML4 (BioGRID) [PMID 35831314]; EP300 (BioGRID) [PMID 30110629, 33742100].
NASP interacts with ETNK1 (IntAct/BioGRID) [PMID 28514442, 33961781]; FABP5 (IntAct/BioGRID) [PMID 24981860]; FLII (BioGRID) [PMID 35831314]; FNDC3A (BioGRID) [PMID 32963011]; FTSJ1 (IntAct) [PMID 17353931]; FXR2 (IntAct/BioGRID) [PMID 21653829]; FZR1 (BioGRID) [PMID 33306668]; GABARAPL2 (IntAct) [PMID 17353931]; GANAB (BioGRID) [PMID 35831314]; GNS (BioGRID) [PMID 35831314]; GSPT2 (BioGRID) [PMID 22863883]; H1-1 (BioGRID/HPRD) [PMID 10893414, 30902546]; H1-2 (HPRD) [PMID 10893414]; H3-3A (IntAct/BioGRID) [PMID 14718166, 20504901, 25416956, 28514442, 33961781, 35831314 and 1 more]; H3-3B (IntAct/BioGRID) [PMID 14718166, 20504901, 25416956, 28514442, 33961781, 35831314 and 1 more]; H3-4 (IntAct/BioGRID) [PMID 32296183]; H3-5 (IntAct/BioGRID) [PMID 25416956, 31515488, 32296183]; H3-7 (IntAct/BioGRID) [PMID 28514442, 33961781]; H3C1 (IntAct/DIP/BioGRID/HPRD) [PMID 14718166, 16189514, 19410544, 19498464, 20080577, 20167597 and 13 more]; H3C10 (IntAct/DIP/BioGRID/HPRD) [PMID 14718166, 16189514, 19410544, 19498464, 20080577, 20167597 and 13 more]; H3C11 (IntAct/DIP/BioGRID/HPRD) [PMID 14718166, 16189514, 19410544, 19498464, 20080577, 20167597 and 13 more]; H3C12 (IntAct/DIP/BioGRID/HPRD) [PMID 14718166, 16189514, 19410544, 19498464, 20080577, 20167597 and 13 more]; H3C13 (IntAct/BioGRID/HPRD) [PMID 16189514, 29104064, 32296183]; H3C14 (IntAct/BioGRID/HPRD) [PMID 16189514, 29104064, 32296183]; H3C15 (IntAct/BioGRID/HPRD) [PMID 16189514, 29104064, 32296183].
NASP interacts with H3C2 (IntAct/DIP/BioGRID/HPRD) [PMID 14718166, 16189514, 19410544, 19498464, 20080577, 20167597 and 13 more]; H3C3 (IntAct/DIP/BioGRID/HPRD) [PMID 14718166, 16189514, 19410544, 19498464, 20080577, 20167597 and 13 more]; H3C4 (IntAct/DIP/BioGRID/HPRD) [PMID 14718166, 16189514, 19410544, 19498464, 20080577, 20167597 and 13 more]; H3C6 (IntAct/DIP/BioGRID/HPRD) [PMID 14718166, 16189514, 19410544, 19498464, 20080577, 20167597 and 13 more]; H3C7 (IntAct/DIP/BioGRID/HPRD) [PMID 14718166, 16189514, 19410544, 19498464, 20080577, 20167597 and 13 more]; H3C8 (IntAct/DIP/BioGRID/HPRD) [PMID 14718166, 16189514, 19410544, 19498464, 20080577, 20167597 and 13 more]; H4C1 (IntAct/BioGRID) [PMID 19862764, 20167597, 28514442, 29104064, 33961781, 34786730 and 1 more]; H4C11 (IntAct/BioGRID) [PMID 19862764, 20167597, 28514442, 29104064, 33961781, 34786730 and 1 more]; H4C12 (IntAct/BioGRID) [PMID 19862764, 20167597, 28514442, 29104064, 33961781, 34786730 and 1 more]; H4C13 (IntAct/BioGRID) [PMID 19862764, 20167597, 28514442, 29104064, 33961781, 34786730 and 1 more]; H4C14 (IntAct/BioGRID) [PMID 19862764, 20167597, 28514442, 29104064, 33961781, 34786730 and 1 more]; H4C15 (IntAct/BioGRID) [PMID 19862764, 20167597, 28514442, 29104064, 33961781, 34786730 and 1 more]; H4C16 (IntAct/BioGRID) [PMID 19862764, 20167597, 28514442, 29104064, 33961781, 34786730 and 1 more]; H4C2 (IntAct/BioGRID) [PMID 19862764, 20167597, 28514442, 29104064, 33961781, 34786730 and 1 more]; H4C3 (IntAct/BioGRID) [PMID 19862764, 20167597, 28514442, 29104064, 33961781, 34786730 and 1 more]; H4C4 (IntAct/BioGRID) [PMID 19862764, 20167597, 28514442, 29104064, 33961781, 34786730 and 1 more]; H4C5 (IntAct/BioGRID) [PMID 19862764, 20167597, 28514442, 29104064, 33961781, 34786730 and 1 more]; H4C6 (IntAct/BioGRID) [PMID 19862764, 20167597, 28514442, 29104064, 33961781, 34786730 and 1 more]; H4C8 (IntAct/BioGRID) [PMID 19862764, 20167597, 28514442, 29104064, 33961781, 34786730 and 1 more]; H4C9 (IntAct/BioGRID) [PMID 19862764, 20167597, 28514442, 29104064, 33961781, 34786730 and 1 more]; HAPSTR1 (BioGRID) [PMID 35776542]; HAT1 (IntAct/DIP/BioGRID) [PMID 20080577, 24981860, 26496610, 35831314]; HDAC6 (IntAct/BioGRID) [PMID 21900206]; HIRA (BioGRID) [PMID 24981860]; HLA-B (IntAct) [PMID 17353931].
NASP interacts with HMGB1 (BioGRID) [PMID 35831314]; HNRNPH1 (BioGRID) [PMID 26760575]; HNRNPU (BioGRID) [PMID 35831314]; HSPA1A (BioGRID) [PMID 32687490]; HSPA1B (BioGRID) [PMID 32687490]; HSPA7 (BioGRID) [PMID 32687490]; HUWE1 (BioGRID) [PMID 25147182]; IKBKE (IntAct) [PMID 17353931]; IPO4 (BioGRID) [PMID 35831314]; ITSN1 (IntAct) [PMID 35914814]; KCNAB2 (IntAct/BioGRID) [PMID 26496610]; KLF16 (IntAct/BioGRID) [PMID 26496610]; KPNA2 (BioGRID) [PMID 35831314]; LMNA (BioGRID) [PMID 35271311]; LRRFIP1 (BioGRID) [PMID 35831314]; LRRK2 (IntAct/BioGRID) [PMID 31046837]; LUC7L2 (IntAct/BioGRID/HPRD) [PMID 16169070]; MAGEL2 (BioGRID) [PMID 34265304]; MAPK13 (IntAct) [PMID 19135240]; MAT2B (BioGRID) [PMID 22863883]; MATR3 (BioGRID) [PMID 35831314]; MCC (IntAct) [PMID 17353931]; MCM6 (BioGRID) [PMID 35831314]; METTL14 (BioGRID) [PMID 36597993]; MOB3C (BioGRID) [PMID 37536630].
NASP interacts with MSX2 (BioGRID) [PMID 35356984]; MTA2 (BioGRID) [PMID 35831314]; MTNR1A (IntAct/BioGRID) [PMID 26514267]; MYC (BioGRID) [PMID 36424410]; MYH10 (BioGRID) [PMID 35831314]; MYH9 (BioGRID) [PMID 35831314]; MYLK (IntAct/BioGRID) [PMID 32707033]; MYLK4 (IntAct/BioGRID) [PMID 32707033]; MYO10 (BioGRID) [PMID 36861887]; NAA40 (BioGRID) [PMID 33916271]; NCAPD2 (BioGRID) [PMID 35831314]; NCAPG (BioGRID) [PMID 35831314]; NCAPH (BioGRID) [PMID 35831314]; NDN (IntAct/BioGRID) [PMID 32529326]; NEK7 (IntAct/BioGRID) [PMID 32707033]; NINL (BioGRID) [PMID 26485645]; NIPSNAP2 (BioGRID) [PMID 31536960]; NR2C2 (BioGRID) [PMID 30463901]; NTRK1 (BioGRID) [PMID 25921289]; OGT (BioGRID) [PMID 32994395]; OTUB1 (IntAct) [PMID 26752685]; PAGE4 (BioGRID) [PMID 32698014]; PARP1 (DIP) [PMID 20080577]; PHLPP1 (BioGRID) [PMID 33397691]; PLEKHA4 (BioGRID) [PMID 31091453].
NASP interacts with PNKP (BioGRID) [PMID 15385968]; POLR2G (IntAct/BioGRID) [PMID 26496610]; PPP3CA (BioGRID) [PMID 22863883]; PPP4R3B (BioGRID) [PMID 35831314]; PRKACA (BioGRID) [PMID 22863883]; PRKCSH (BioGRID) [PMID 35831314]; PRKCZ (IntAct/BioGRID) [PMID 32707033]; PRKDC (DIP) [PMID 20080577]; PRKN (BioGRID) [PMID 35509820]; PRMT1 (BioGRID) [PMID 35831314]; PRMT5 (BioGRID) [PMID 35831314]; PSMD12 (BioGRID) [PMID 35271311]; PTGES3 (BioGRID) [PMID 35831314]; PTK2 (IntAct/BioGRID) [PMID 21900206]; RBBP4 (IntAct/DIP/BioGRID) [PMID 20080577, 26496610, 28514442, 33961781, 35831314]; RBBP7 (IntAct/DIP/BioGRID) [PMID 20080577, 26496610, 35831314]; RECQL4 (BioGRID) [PMID 29229926]; RICTOR (BioGRID) [PMID 35973513]; RIPK4 (IntAct/BioGRID) [PMID 32707033]; RPP30 (HPRD) [PMID 16169070]; SGK1 (IntAct) [PMID 17353931]; SHMT2 (BioGRID) [PMID 22863883]; SLC43A3 (IntAct/BioGRID) [PMID 26496610]; SMAD6 (BioGRID) [PMID 24850914]; SMC4 (BioGRID) [PMID 35831314].
NASP interacts with SNX1 (BioGRID) [PMID 22863883]; SPAG9 (BioGRID) [PMID 35831314]; ST13 (BioGRID) [PMID 35831314]; STAU1 (BioGRID) [PMID 30948266]; STIP1 (BioGRID) [PMID 22939629]; STXBP1 (IntAct) [PMID 31413325]; TBCD (BioGRID) [PMID 22863883]; TERF2 (IntAct/BioGRID) [PMID 21044950]; TERF2IP (IntAct/BioGRID) [PMID 21044950]; TFE3 (IntAct) [PMID 17353931]; TIAM1 (IntAct) [PMID 35914814]; TIMELESS (BioGRID) [PMID 26344197]; TIPARP (BioGRID) [PMID 35439318]; TLK2 (BioGRID) [PMID 24981860]; TRAF6 (IntAct/BioGRID) [PMID 17353931, 36012669]; TRIM33 (BioGRID) [PMID 36261009]; TRIM67 (BioGRID) [PMID 36215168]; TSR1 (BioGRID) [PMID 35831314]; UBC (BioGRID) [PMID 16196087]; UBE2M (BioGRID) [PMID 28581483]; UBE2O (BioGRID) [PMID 36273042]; UBN1 (BioGRID) [PMID 24981860]; UBN2 (BioGRID) [PMID 24981860]; UBR7 (BioGRID) [PMID 34786730]; ULK2 (IntAct/BioGRID) [PMID 16169070].
NASP interacts with UPF3B (BioGRID) [PMID 35831314]; USP15 (BioGRID) [PMID 35831314]; VCP (BioGRID) [PMID 22939629, 35831314]; WDHD1 (BioGRID) [PMID 35831314]; XPOT (BioGRID) [PMID 35831314]; XRCC5 (DIP) [PMID 20080577]; XRCC6 (DIP/BioGRID) [PMID 20080577, 30585729]; ZDHHC5 (IntAct) [PMID 31402609]; ZRANB1 (BioGRID) [PMID 35944360].
NASP is in a complex with ASF1A (CORUM) [PMID 14718166, 15664198]; ASF1B (CORUM) [PMID 14718166, 15664198]; CHAF1A (CORUM) [PMID 14718166]; CHAF1B (CORUM) [PMID 14718166, 15664198]; CHEK2 (CORUM) [PMID 15664198]; H3-3A (CORUM) [PMID 14718166]; H3-3B (CORUM) [PMID 14718166]; H3C1 (CORUM) [PMID 14718166, 15664198]; H3C10 (CORUM) [PMID 14718166, 15664198]; H3C11 (CORUM) [PMID 14718166, 15664198]; H3C12 (CORUM) [PMID 14718166, 15664198]; H3C2 (CORUM) [PMID 14718166, 15664198]; H3C3 (CORUM) [PMID 14718166, 15664198]; H3C4 (CORUM) [PMID 14718166, 15664198]; H3C6 (CORUM) [PMID 14718166, 15664198]; H3C7 (CORUM) [PMID 14718166, 15664198]; H3C8 (CORUM) [PMID 14718166, 15664198]; H4C1 (CORUM) [PMID 14718166]; H4C11 (CORUM) [PMID 14718166]; H4C12 (CORUM) [PMID 14718166]; H4C13 (CORUM) [PMID 14718166]; H4C14 (CORUM) [PMID 14718166]; H4C15 (CORUM) [PMID 14718166]; H4C16 (CORUM) [PMID 14718166]; H4C2 (CORUM) [PMID 14718166].
NASP is in a complex with H4C3 (CORUM) [PMID 14718166]; H4C4 (CORUM) [PMID 14718166]; H4C5 (CORUM) [PMID 14718166]; H4C6 (CORUM) [PMID 14718166]; H4C8 (CORUM) [PMID 14718166]; H4C9 (CORUM) [PMID 14718166]; HAT1 (CORUM) [PMID 14718166]; HIRA (CORUM) [PMID 14718166]; IPO4 (CORUM) [PMID 14718166]; RBBP4 (CORUM) [PMID 14718166]; ST13 (CORUM) [PMID 15664198].